Set: PMC9808690-aha-0145-0560-s01.xlsx-Sheet1-PIK3CD PIK3CD
Species: Homo sapiens
Database: Enrichr library Rummagene kinases
Study: PMC9808690
Set type: gene sets mined from supplementary tables of open-access papers
Resource: https://rummagene.com/

Genes (20):
- SH2B3 (SH2B adaptor protein 3)
- PPM1D (protein phosphatase, Mg2+/Mn2+ dependent 1D)
- RHOA (ras homolog family member A)
- RAD21 (RAD21 cohesin complex component)
- SBDS (SBDS ribosome maturation factor)
- SETDB1 (SET domain bifurcated histone lysine methyltransferase 1)
- PRDM1 (PR/SET domain 1)
- PIM1 (Pim-1 proto-oncogene, serine/threonine kinase)
- SETD2 (SET domain containing 2, histone lysine methyltransferase)
- PRPF8 (pre-mRNA processing factor 8)
- SF3B1 (splicing factor 3b subunit 1)
- PRF1 (perforin 1)
- PLCG2 (phospholipase C gamma 2)
- PTPN11 (protein tyrosine phosphatase non-receptor type 11)
- SETBP1 (SET binding protein 1)
- PRKDC (protein kinase, DNA-activated, catalytic subunit)
- RELN (reelin)
- SGK1 (serum/glucocorticoid regulated kinase 1)
- RUNX1 (RUNX family transcription factor 1)
- PTEN (phosphatase and tensin homolog)
